GO term: MHC class I protein complex binding
Species: Rattus norvegicus
Database: Gene Ontology annotations
Description: Binding to a class I major histocompatibility complex.
Identifier: GO:0023024
Parent terms: is a MHC protein complex binding
Aspect: molecular function
Evidence codes: IEA electronic annotation; ISO sequence orthology

Genes annotated directly (1):
- Cd160 (CD160 molecule): enables, IEA; ISO

Genes annotated directly: enables, ISO (5):
Cd8a, Klrd1, Tapbpl, Klrc2, Klrc1
